# nuclear mRNA surveillance

Organism: Homo sapiens
Source: Gene Ontology annotations
Aspect: biological process
Evidence codes: IBA biological aspect of ancestor; IMP mutant phenotype; ISS sequence or structural similarity

A process that identifies and degrades defective or aberrant mRNAs within the nucleus.

Genes annotated directly (5):
- DXO (decapping exoribonuclease): involved in, ISS
- EXOSC10 (exosome component 10): involved in, IMP PMID:17545563; IMP PMID:20699273
- EXOSC4 (exosome component 4): involved in, IMP PMID:17545563; IBA
- EXOSC9 (exosome component 9): involved in, IMP PMID:17545563; IBA
- XRN1 (5'-3' exoribonuclease 1): involved in, IMP PMID:17545563

Genes annotated directly: involved in, IBA (4):
EXOSC5, EXOSC6, EXOSC7, EXOSC8

Further genes annotated to more specific terms (5):
DIS3 MAGOH MAGOHB SWT1 ZCCHC7

Identifier: GO:0071028
Synonyms: nuclear aberrant mRNA catabolic process; nuclear mRNA quality control
Parent terms: is a nuclear-transcribed mRNA catabolic process; is a nuclear RNA surveillance
Child terms with annotated genes: nuclear mRNA surveillance of spliceosomal pre-mRNA splicing (2); nuclear mRNA surveillance of mRNA 3'-end processing (2); nuclear mRNA surveillance of mRNP export (1)
